neuronal stem cell maintenance
Homo sapiens, Harmonizome dataset GO Biological Process Annotations 2015

Any process in by an organism or tissue maintains a population of neuronal stem cells. (Gene Ontology, GO_0097150)

Link: http://amigo.geneontology.org/amigo/term/GO:0097150
Set type: biological process

Genes (18):
HOOK3, NOTCH1, PROX1, HES5, SCT, POFUT3, CDH2, ASPM, FOXO3, MMP24, HES1, SRRT, PCM1, DLL1, FOXO1, SOX2, JAG1, SS18
